# Bmi1 (Bmi1 proto-oncogene, polycomb ring finger)

Organism: Mus musculus
Source: TransmiR v3, literature

Activated microRNAs (1):
- mmu-mir-300: PMID 26512961

Repressed microRNAs (1):
- mmu-mir-29a: C2C12, ChIP, Luciferase reporter assay, GST pull-down assays; PMID 36309571
